Set: 17483317-TableS5
Species: Homo sapiens
Database: Harmonizome dataset GeneSigDB Published Gene Signatures
Study: PMID:17483317
Link: http://genesigdb.org/genesigdb/signaturedetail.jsp?signatureId=17483317-TableS5
Set type: PubMedID
Association: gene-PubMedID associations by PubMedID of publication reporting gene signature
Measurement: association by data aggregation

Genes (688):
AARS1, ABCB1, ABHD8, ABI3BP, ABTB2, ACY1, ADA, ADAT1, ADGRL2, ADM, AFAP1, AFF3, AFP, AGPAT5, AGTPBP1, AHNAK, AIG1, AK7, AKAP12, AKT3, ALCAM, AMY2A, AMZ1, ANGPTL4, ANKRD37,
ANXA2, ANXA4, AP1S3, APOBEC2, APOE, APP, AQP3, ARAP2, ARFGAP3, ARHGAP21, ARHGAP26, ARHGAP29, ARHGAP6, ARL4A, ARL4C, ARMCX2, ARMCX3, ARSG, ARVCF, ASB2, ASPH, ASPNAT, ATAD1, ATAT1, ATP10A,
ATP11A, ATP5PO, ATP6V0A1, B3GALNT1, B3GNT1, B4GALT6, BACH1, BACH2, BAG2, BAG5, BAMBI, BASP1, BCAP29, BCAT1, BCL11A, BCL11B, BCL2L1, BCL3, BCL7A, BICD1, BLVRB, BMAL2, BPIFA2, BPNT1, BRD8,
BSCL2, C3, C7orf57, CACNA1H, CACNA1S, CACNB3, CAD, CAMP, CARMIL1, CASK, CASP1, CASP4, CASP7, CBX1, CCDC88A, CCL5, CCND1, CCND2, CCR2, CCR7, CD163L1, CD177, CD28, CD3D, CD3E,
CD3G, CD44, CD52, CD7, CD8B, CD9, CDCA7, CDH2, CDKN1A, CECR2, CEP250, CEP68, CERS4, CERS6, CFAP298, CFP, CGAS, CHCHD6, CHD4, CHST1, CHST15, CHST7, CINP, CKB, CLASP2,
CLBA1, CLDN7, CLEC4E, CLIP1, CLMN, CLYBL, CMPK2, CMSS1, CNN3, COA8, CORO2B, COX6A2, COXFA4L3, CP, CPE, CPEB3, CPM, CPN1, CPSF2, CPSF6, CRELD2, CRISP3, CROCC, CRYBA4, CRYBG1,
CRYZL1, CSRP1, CSTF1, CSTF2T, CTDSPL, CTH, CTNNA1, CTSG, CTSL, CTSW, CTTN, CXCR6, CYBB, CYTH4, DCLRE1B, DDIT3, DDX19B, DDX3Y, DENND1C, DGLUCY, DHCR24, DHRS3, DHX38, DIAPH3, DIRAS1,
DIRAS2, DNAJB14, DNAJB4, DOCK5, DPP4, DRAM1, DSG2, DSP, DTX1, DYNC2I2, DYNLT2, DYRK2, EAF2, EBF1, EBF3, EDARADD, EDEM1, EGFL6, EGLN3, EHHADH, EID2, ELANE, ELL2, ELOVL7, EMID1,
EMILIN1, ENAH, ENPP1, ENTPD1, EOMES, EPC1, EPCAM, EPM2A, EPRS1, EPS8, EQTN, ESCO2, ESRRB, ETL4, ETS1, EVA1B, EXT1, EZH1, F13A1, F2R, F2RL1, FABP5P2, FADS3, FAM110A, FAM135A,
FAM13A, FAM219A, FAM221A, FAM234A, FAM43A, FAM53B, FANCA, FARP2, FARSB, FGL2, FKBP3, FLOT2, FNDC3B, FOS, FOSL2, FOXP4, FPR1, FRMPD2, FSCN1, FSTL1, FUBP1, FUS, FYB1, FZD6, G6PC3,
GABPB2, GABRA4, GAR1, GART, GAS5, GAS7, GATM, GBP6, GCA, GCH1, GCN1, GDA, GDPD3, GGCT, GGH, GID4, GIMAP4, GIMAP8, GLCCI1, GLS, GNAZ, GNB1L, GPAT3, GPC1, GPHN,
GPM6A, GPR160, GPR174, GPR183, GRAMD1B, GRAMD1C, GSDME, GSN, GSTO1, GVINP1, GZMA, HDC, HEATR1, HID1, HLA-A, HMGN3, HNRNPD, HNRNPLL, HOOK1, HOOK3, HP, HSD11B1, HSD17B11, HSPB1, ICOS,
ID2, ID3, IDI1, IFFO1, IFI16, IFITM3, IFT43, IGSF5, IGSF6, IL13RA1, IL18R1, IL18RAP, IL2RA, IL2RB, IL33R, IL7R, INCENP, IPCEF1, IQGAP1, IQGAP2, IRAG2, IRF2BP2, IRF6, IRS2, ISG20,
ISL1, ITGA6, ITGAL, ITGAM, ITGB5, ITK, ITPRIPL2, ITSN1, JCAD, JUN, KCNN4, KCNQ1, KDELR3, KDF1, KIF13A, KIF7, KIT, KLC1, KLF6, KLF7, KLF9, KLRC1, KLRD1, KLRK1, KRABD3,
KRT18, KSR1, L3MBTL3, LAPTM4B, LAX1, LCN2, LGALS1, LGR5, LGR6, LIFR, LILRB3, LILRB4, LINGO3, LMNB2, LPAR4, LPCAT1, LRG1, LRIG1, LRIG3, LRP12, LTB, LTB4R, LTF, LYZ, MAF,
MAGED1, MAGEH1, MAP10, MAP1LC3A, MAP9, MARCKS, MARCKSL1, MARK3, MCEMP1, MCM3, MDFIC, MEGF9, MGAM, MISO1, MMP8, MMP9, MND1, MPC1, MPO, MRPS6, MS4A1, MS4A2, MTCH1, MTHFD1, MTOR,
MVB12B, MXRA8, MYC, MYL4, MYO1F, MYOF, NAB2, NAP1L1, NAPSA, NASP, NBEA, NCF1, NEFH, NFIC, NFIL3, NFIX, NFKBIE, NFYA, NIBAN3, NIPA1, NKG7, NOLC1, NR2F6, NRF1, NRIP1,
NRP1, NSD3, NSMF, NT5DC2, NUCLEOLIN, OBSCN, OLFM1, OLFM4, OOSP1, OOSP2, OSBPL3, OTUB2, OXR1, P2RY14, P4HA2, PABPC1, PACC1, PAFAH2, PALS2, PAWR, PBX2, PCBP2, PDE2A, PDE4D, PDLIM1,
PDZD2, PGLYRP1, PHKA1, PIK3CB, PIK3IP1, PIWIL4, PKIG, PLAAT3, PLCB4, PLEK, PLIN3, PLK2, PLOD2, POFUT1, POFUT4, POLH, POLR1A, PON3, POT1, PPM1A, PPM1E, PPM1F, PPP1R16B, PPP1R3E, PRDM1,
PRG2, PRKACB, PRKCQ, PRKRA, PRLR, PRM1, PRODH, PRSS23, PRTN3, PRXL2A, PSTPIP2, PTBP2, PTER, PTGR1, PTK2, PTPDC1, PTPN22, PTPRE, PTPRS, PVT1, PXYLP1, PYGL, RAB20, RAB30, RAB32,
RAB3D, RAD51B, RAD54L, RAPGEF6, RAPH1, RASGRP3, RBKS, RBM38, RCOR1, RECK, RGCC, RGS1, RGS13, RGS18, RHOB, RHOH, RHPN2, RLIM, RMDN2, RNF125, RNF128, RNF215, RNF43, RORA, RPGRIP1,
RPL23, RRAS2, RRM2B, RSPH1, RTP4, RUNX2, RWDD3, S100A1, S100A13, S100A6, S100A8, S100A9, SAPCD1, SARAF, SART3, SAT1, SBK1, SCAMP1, SCARB1, SEC24D, SELENOM, SELENOP, SEMA4A, SEMA4F, SERF1A,
SERPINB1, SERTAD4, SETD4, SF3A3, SFMBT2, SGMS1, SGMS2, SH2D1A, SH3BGRL2, SH3BP1, SHMT1, SIRPB1, SIVA1, SKP2, SLC15A3, SLC16A1, SLC16A5, SLC25A24, SLC28A2, SLC29A1, SLC30A1, SLC35F2, SLC37A1, SLC41A2, SLC47A1,
SLC49A4, SLC60A1, SLCO3A1, SLCO4C1, SLFN12L, SLPI, SMAD1, SMPD4, SMPD5, SMR3A, SMTNL2, SNAP25, SNHG12, SNORA28, SNRPF, SOAT1, SOD2, SOX4, SPATS2, SPIB, SPIRE1, SPON1, SPP1, SQOR, SRFBP1,
SRGAP2, ST3GAL5, ST8SIA6, STAT4, STEAP4, STK25, STK3, STX2, STXBP1, SUPT16H, SUSD3, TAF1D, TAF9B, TANC1, TBC1D8, TBX21, TDRD3, TDRD7, TENT5C, TFEC, TFRC, TGFBI, TGS1, TIAM1, TIFA,
TIFAB, TIMM9, TIPIN, TLN2, TMEM141, TMEM143, TMEM154, TMEM176A, TMEM176B, TMEM191C, TMEM229B, TMEM38B, TMOD1, TNFRSF17, TNFRSF21, TNS3, TPM3, TPSB2, TRBC2, TRIM2, TRIM6-TRIM34, TRMT61A, TSC22D1, TSPAN2, TSPYL3,
TTC39B, TTF2, TYMS, UBAP2L, UPB1, UPP1, USP15, USP25, UTP25, UTY, VAV3, VCAM1, VOPP1, VPREB1, VPREB3, WIPI1, XDH, XIST, XPO4, XYLB, YDJC, YWHAG, ZBED4, ZBP1, ZBTB10,
ZBTB16, ZBTB20, ZC2HC1A, ZEB2, ZFPM1, ZFYVE21, ZMYND19, ZNF14, ZNF395, ZNF467, ZNF507, ZNF593, ZSWIM6
